autosomal recessive limb-girdle muscular dystrophy type 2L
Saccharomyces cerevisiae S288C, Alliance of Genome Resources disease annotations

An autosomal recessive limb-girdle muscular dystrophy that has material basis in homozygous or compound heterozygous mutation in the ANO5 gene on chromosome 11p14.

Identifier: DOID:0110284
Synonyms: anoctaminopathy; LGMD2L; limb-girdle muscular dystrophy type 2L
Parent terms: is a autosomal recessive limb-girdle muscular dystrophy
Evidence codes: IEA electronic annotation

Associated genes (2):
- MNN14 (Mnn14p): implicated via orthology, IEA based on FKTN (Hsa)
- MNN4 (Mnn4p): implicated via orthology, IEA based on FKTN (Hsa)
